acetylcholine receptor activity
Homo sapiens, Harmonizome dataset GO Molecular Function Annotations 2023

Combining with acetylcholine and transmitting the signal from one side of the membrane to the other to initiate a change in cell activity. (Gene Ontology, GO_0015464)

Link: http://amigo.geneontology.org/amigo/term/GO:0015464
Set type: molecular function
Association: gene-molecular function associations from curated gene annotations
Measurement: association by literature curation

Genes (21):
- CHRNB4 (cholinergic receptor nicotinic beta 4 subunit)
- CHRNB2 (cholinergic receptor nicotinic beta 2 subunit)
- CHRNE (cholinergic receptor nicotinic epsilon subunit)
- CHRNA2 (cholinergic receptor nicotinic alpha 2 subunit)
- HRH3 (histamine receptor H3)
- CHRNA4 (cholinergic receptor nicotinic alpha 4 subunit)
- CHRNA7 (cholinergic receptor nicotinic alpha 7 subunit)
- CHRNA1 (cholinergic receptor nicotinic alpha 1 subunit)
- CHRNA3 (cholinergic receptor nicotinic alpha 3 subunit)
- CHRM1 (cholinergic receptor muscarinic 1)
- CHRM5 (cholinergic receptor muscarinic 5)
- CHRM3 (cholinergic receptor muscarinic 3)
- CHRNG (cholinergic receptor nicotinic gamma subunit)
- HRH4 (histamine receptor H4)
- CHRNA5 (cholinergic receptor nicotinic alpha 5 subunit)
- CHRM2 (cholinergic receptor muscarinic 2)
- CHRM4 (cholinergic receptor muscarinic 4)
- CHRFAM7A (CHRNA7 (exons 5-10) and FAM7A (exons A-E) fusion)
- ANXA9 (annexin A9)
- CHRNA6 (cholinergic receptor nicotinic alpha 6 subunit)
- CHRNB1 (cholinergic receptor nicotinic beta 1 subunit)
